GO term: protein deneddylation
Species: Candida tropicalis MYA-3404
Database: Gene Ontology annotations
Description: The removal of a ubiquitin-like protein of the NEDD8 type from a protein.
Identifier: GO:0000338
Parent terms: is a protein modification by small protein removal
Aspect: biological process
Evidence codes: IEA electronic annotation

Genes annotated directly (1):
- JAB1 (COP9 signalosome catalytic subunit): acts upstream of or within, IEA
